Organism: Xenopus tropicalis
Source: Gene Ontology annotations
Aspect: biological process
Evidence codes: IBA biological aspect of ancestor

Genes annotated directly (1):
- pals1 (protein associated with LIN7 1, MAGUK p55 family member): involved in, IBA

Further genes annotated to more specific terms (6):
rhoc, phactr4, rhoa.2, flrt3, rhoa, arhgap24

GO term: morphogenesis of an epithelial sheet
The process in which the anatomical structures of an epithelial sheet are generated and organized. An epithelial sheet is a flat surface consisting of closely packed epithelial cells.
Identifier: GO:0002011
Parent terms: is a morphogenesis of an epithelium
Child terms with annotated genes: pericardium morphogenesis (1); closure of optic fissure (1); epiboly (4)
